Compound: GW442130X
Species: Homo sapiens
Database: DSigDB
Evidence: kinase inhibitor profiling, GSK panel

Targets (4):
- AURKA (aurora kinase A): 6.96% of control activity at 1uM
- AURKC (aurora kinase C): 12.46% of control activity at 1uM
- NTRK2 (neurotrophic receptor tyrosine kinase 2): 10.76% of control activity at 1uM
- NTRK3 (neurotrophic receptor tyrosine kinase 3): 6.07% of control activity at 1uM
